Organism: Mus musculus
Source: Enrichr library MGI Mammalian Phenotype 2017
Set type: genes associated with a phenotype

Genes (9):
Atoh7, Atxn7, Hr, Lrp5, Mcoln1, Opa1, Opa3, Prdm13, Sema4a

Set: MP:0008513 thin retinal inner plexiform layer
